Regulator: SRSF9 (serine and arginine rich splicing factor 9)
Species: Homo sapiens
Database: RegNetwork

Targets (8):
C1QBP DUSP11 KHDRBS3 NOL3 RBMY1A1 SAFB TRA2B YBX1
